Organism: Caenorhabditis elegans
Source: WormEnrichr library Coexpression Predicted GO Biological Process 2018
Set type: genes predicted for the term from their co-expression with genes already linked to it

Genes (181):
aap-1 abt-2 acr-5 alx-1 atf-7 atx-2 bre-3 C01F1.6 C18B2.4 C24A8.6 C32D5.11 C56C10.11 camt-1 ccch-1 cdk-12 cdk-5 cebp-1 ced-7 ceh-14 chc-1 cit-1.2 ckr-2 clp-4 clr-1 cls-2
cnt-1 cyld-1 dab-1 daf-2 daf-4 daf-5 dagl-2 daz-1 dcap-2 ddl-2 dkf-2 dnj-25 dyn-1 eat-6 eel-1 efa-6 egl-10 egl-27 egl-4 egl-8 emb-8 epg-5 etr-1 F18H3.4 F22G12.4
F55F10.1 farl-11 frm-4 fzr-1 gap-3 gei-17 gla-3 gpa-16 gpb-1 gpcp-1 hda-4 hecd-1 hgap-2 hif-1 hipr-1 hlh-11 hpo-11 hsp-1 ikke-1 ints-2 ipla-2 kin-4 lem-3 let-765 lin-13
lin-14 lin-36 lin-41 lin-45 lin-48 lin-59 M04F3.5 mak-1 max-2 mca-3 mdt-15 mef-2 mml-1 mnk-1 mrp-2 mtm-3 ncl-1 ncr-1 nhl-2 nhr-6 nipi-3 nkb-1 nog-1 npp-7 npp-9
npr-14 nra-1 ntl-4 nud-2 nxf-1 olrn-1 osm-3 pad-1 par-1 pcf-11 pde-2 pde-4 pde-6 phkb-1 piki-1 pitr-1 pkc-1 plc-1 pmr-1 pms-2 prk-1 rab-5 rabx-5 rbc-1 rrf-2
scpl-1 scrm-1 sea-2 sec-16A.1 sel-5 sel-8 skn-1 slfl-5 sma-4 sma-9 smg-1 smk-1 sms-1 spsb-1 sqv-5 sumv-2 sur-2 swt-1 syx-2 T09F3.2 tank-1 tat-1 tat-3 tax-6 tbc-14
tlf-1 tlk-1 tmem-107 trk-1 trpp-8 tub-2 ulp-4 unc-103 unc-11 unc-14 unc-16 unc-2 unc-26 unc-34 unc-49 unc-51 unc-53 unc-57 vab-1 vep-1 vps-50 wdr-23 wip-1 wnk-1 xbp-1
xpo-1 zfh-2 zfp-1 zip-2 ZK524.4 zyg-8

Gene list: negative regulation of MAP kinase activity (GO:0043407)
